Finnish type amyloidosis
Rattus norvegicus, Rat Genome Database disease ontology annotations

An amyloidosis that is characterized by abnormal deposits of amyloid protein that mainly affect the eyes, nerves and skin and has material basis in mutations in the gelsolin gene (GSN), and has symptom corneal lattice dystrophy, has symptom bilateral facial paralysis, has symptom cutis laxa.

Identifier: DOID:0050637
Synonyms: AGel amyloidosis; amyloid cranial neuropathy with lattice corneal dystrophy; amyloidosis 5; amyloidosis due to mutant gelsolin; amyloidosis V; cerebral amyloid angiopathy, GSN-related
Parent terms: is a primary cutaneous amyloidosis; is a lattice corneal dystrophy
Evidence codes: ISO sequence orthology

Genes annotated directly (1):
- Gsn (gelsolin): ISO from CTD; ISO from OMIM; ISO from ClinVar PMID:1338910
